# 2 iron, 2 sulfur cluster binding

Organism: Rattus norvegicus
Source: Gene Ontology annotations
Aspect: molecular function
Evidence codes: IBA biological aspect of ancestor; IDA direct assay; IEA electronic annotation; ISO sequence orthology; ISS sequence or structural similarity

Binding to a 2 iron, 2 sulfur (2Fe-2S) cluster; this cluster consists of two iron atoms, with two inorganic sulfur atoms found between the irons and acting as bridging ligands.

Genes annotated directly (15):
- Aox1 (aldehyde oxidase 1): enables, IEA; ISS; ISO
- Aox2 (aldehyde oxidase 2): enables, IEA; ISS
- Aox3 (aldehyde oxidase 3): enables, IEA; ISS
- Aox4 (aldehyde oxidase 4): enables, IEA; ISS
- Ciapin1 (cytokine induced apoptosis inhibitor 1): enables, ISS; IEA; ISO
- Cisd1 (CDGSH iron sulfur domain 1): enables, IEA; ISS; IBA; ISO
- Fdx1 (ferredoxin 1): enables, IEA; ISS; ISO
- Fxn (frataxin): enables, IBA; ISO
- Isca1 (iron-sulfur cluster assembly 1): enables, IBA
- Isca2 (iron-sulfur cluster assembly 2): enables, IBA
- Iscu (iron-sulfur cluster assembly enzyme): enables, IBA
- Rfesd (Rieske (Fe-S) domain containing): enables, IEA; IBA
- Sdhb (succinate dehydrogenase complex iron sulfur subunit B): enables, IEA; ISS; ISO
- Slc25a39 (solute carrier family 25, member 39): enables, ISS; IEA; ISO
- Xdh (xanthine dehydrogenase): enables, IDA PMID:15878860; IDA PMID:2549869; IEA; ISS; 1 more

Genes annotated directly: enables, IEA (6):
Aifm3, Bola2, Bola2l2, Cmah, Fdx2, Uqcrfs1

Genes annotated directly: enables, IEA; ISO (4):
- Cisd2 (CDGSH iron sulfur domain 2)
- Cisd3 (CDGSH iron sulfur domain 3)
- Glrx3 (glutaredoxin 3)
- Nfu1 (NFU1 iron-sulfur cluster scaffold)

Identifier: GO:0051537
Synonyms: 2 Fe 2 S cluster binding; 2 iron, 2 sulphur cluster binding; 2Fe-2S cluster binding; diiron disulfide cluster binding; diiron disulphide cluster binding; iron-sulfur cluster 2Fe-2S binding
Parent terms: is a iron-sulfur cluster binding
